# XXX cell(WBbt:0007855)

Organism: Caenorhabditis elegans
Source: WormEnrichr library Anatomic Associations WormBase 2018
Set type: genes associated with an anatomical structure

Genes (12):
- daf-5 (Ski protein homolog)
- eak-6 (Tyrosine-protein phosphatase non-receptor type eak-6)
- ncr-2 (NPC intracellular cholesterol transporter 1 homolog 2)
- eak-3 (Enhancer of AKt-1 null)
- sdf-9 (Protein sdf-9)
- daf-2 (Insulin-like receptor subunit beta;Protein kinase domain-containing protein;receptor protein-tyrosine kinase)
- daf-9 (3-ketosteroid oxygenase;Cytochrome P450)
- eak-4 (Protein eak-4)
- tat-3 (Phospholipid-transporting ATPase)
- eak-7 (MTOR-associated protein MEAK7)
- ncr-1 (NPC intracellular cholesterol transporter 1 homolog 1)
- hsd-1 (3beta-hydroxysteroid dehydrogenase/Delta(5)-Delta(4) isomerase 1)
